Organism: Homo sapiens
Source: Probes & Drugs

Targets (4):
- HDAC1 (histone deacetylase 1): biochemical pActivity 4.92; cellular pActivity 4.92
- HDAC6 (histone deacetylase 6): biochemical pActivity 5.54; cellular pActivity 5.54
- SMPD1 (sphingomyelin phosphodiesterase 1): biochemical pActivity 4.98
- HDAC8 (histone deacetylase 8): biochemical pActivity 7.6

Compound: HDAC8-IN-8
